ATAC complex (ATAC)
Homo sapiens, HGNC gene groups

References: PMID:22426530.

Identifier: HGNC group 1058

Members (13):
DR1 HCFC1 ZZZ3 TADA3 SGF29 POLE3 KAT2B KAT2A YEATS2 WDR5 TADA2A KAT14 MBIP
